positive regulation of DNA-dependent DNA replication
Homo sapiens, miEAA, miRPathDB GO Biological process mature

microRNAs (3):
hsa-miR-200c-3p, hsa-miR-29a-3p, hsa-miR-1296-5p
